Organism: Rattus norvegicus
Source: PathWhiz, Enrichment Map gene sets
Note: members projected from human orthologs

Genes (3):
- Gpi (glucose-6-phosphate isomerase)
- Pfkfb2 (6-phosphofructo-2-kinase/fructose-2,6-biphosphatase 2)
- Sord (sorbitol dehydrogenase)

Pathway: Fructose Metabolism
Identifier: PW002390
